Organism: Mus musculus
Source: Mouse Genome Informatics, Mammalian Phenotype annotations of single-gene genotypes

Genes whose perturbation gives this phenotype (1):
- Aire (autoimmune regulator): Aire<tm1Ptsn>/Aire<tm1Ptsn> PMID:19265170

Phenotype: sublingual gland inflammation
local accumulation of fluid, plasma proteins, and leukocytes in either of the small mucin-producing salivary glands located in the floor of the mouth beneath the tongue, anterior to the submandibular gland
Identifier: MP:0013533
Synonyms: Rivinus gland inflammation; sublingual sialadenitis; sublingual sialoadenitis
Parent terms: is a salivary gland inflammation; is a abnormal sublingual gland physiology
